Chin with H-shaped crease
Homo sapiens, Human Phenotype Ontology gene annotations

H-shaped crease in the fat pad of the chin.

Identifier: HP:0011824
Synonyms: Chin, H-Shaped Crease; Chin, H-shaped groove; H shaped chin dimple; H-shaped dimple of the chin
Parent terms: is a Abnormality of the chin

Genes with this phenotype in their diseases (5):
- MEG3 (maternally expressed 3): Kagami-Ogata syndrome due to paternal uniparental disomy of chromosome 14 (ORPHA:96334, occasional)
- RTL1 (retrotransposon Gag like 1): Kagami-Ogata syndrome due to paternal uniparental disomy of chromosome 14 (ORPHA:96334, occasional)
- DLK1 (delta like non-canonical Notch ligand 1): Kagami-Ogata syndrome due to paternal uniparental disomy of chromosome 14 (ORPHA:96334, occasional)
- NALCN (sodium leak channel, non-selective): Congenital limbs-face contractures-hypotonia-developmental delay syndrome (ORPHA:562528, frequent); congenital contractures of the limbs and face, hypotonia, and developmental delay (OMIM:616266, 8/14)
- MYH3 (myosin heavy chain 3): Freeman-Sheldon syndrome (OMIM:193700)
